HOXD3 (homeobox D3)
Homo sapiens, ChEA3 tissue library, upper GI

Content: genes co-expressed with the factor in samples of this tissue

Co-expressed genes (300):
RTN1, UCHL1, STMN4, DCX, BEX1, ELAVL4, GAP43, MAPT, GNG3, GNAO1, CCDC112, INA, CALM1, TUBB3, TUBB2B, SCG5, SYT11, ELAVL3, CDK5R1, ANK2, MLLT11, PRPH, PCSK1N, L1CAM, ATP6V1G2,
DPYSL5, PHOX2B, PKIA, CADM1, TUBB2A, RUNDC3B, BEX2, ATP1A3, ATL1, AMER2, SCG3, SARAF, CALM2, FIMP1, CHRNA3, MAP7, MAP1B, PNLDC1, NKAIN1, UNC79, HAND2, DPYSL3, RET, FXYD7, RAPGEF6,
APLP1, CTNNA2, SATB1, CRABP1, DSCAM, TTC9B, SCG2, ARHGDIG, ARG2, DIRAS2, PHOX2A, NCOA7, GPR22, CHRNA7, RAB6B, MAPK8IP2, SYT1, NPM1P41, TAC1, CLGN, TUBA1A, JPT1, NELL2, CPLX2, RIMBP2,
ASCL1, CEND1, STMN2, TMSB10, RHOXF2, DYNC1I2, MIF, KIF3A, NICOL1, CAMTA1, KIF21A, PGM2L1, TMEM255A, CD200, TMEM178B, TCEAL2, CORO2B, RP11-32B5.2, DPYSL2, PAK3, LSAMP, FBP1, TMEM35A, CRB3P1, TAGLN3,
CHL1, MAP6, TRIM42, MAP2, PLPPR5, RP11-545J16.1, SYT4, TSPAN7, CRMP1, SCN2A, DEFB122, OR6C71P, AF165138.7, CELF4, RUFY3, PCDHA13, NMNAT2, GABARAP, C2CD4D, BEX5, FLT3, NECTIN3, RAB3C, SYNGR3, SLC5A7,
BEX4, BRSK1, NOL4L, VSTM2L, OR5P3, SYT7, SYN1, VAMP2, KATNAL1, TMEM59L, CHGB, PCDHGB2, NEFL, NSG1, MAPK8IP1, GADD45G, OLFM1, DLX2, SNAP25, PCLO, ATCAY, SLC18A3, PTPRG, TRIM67, FAIM2,
ISCA1P1, ATP5F1E, SMIM18, GRM8, RAB3A, SNAP91, SRP14, STXBP1, CNTNAP4, DLX6, RAMP1, C14orf132, PNMA1, RIMS3, MUC7, LIX1, LRFN2, RUSC1, CISD1, SCN3B, TMEM108, AC109829.1, KIF3C, BLZF2P, RTN4,
SCN3A, NRCAM, CLEC18B, NPY, VAT1L, KCNQ5, VIP, CDH12, NUCKS1P1, PAFAH1B3, ENO2, SYN2, BASP1, ST8SIA2, SEZ6L, OLFM2, BTBD8, ARPP21, RBMS3, RTN3, NCAM2, CDH2, HOXD4, DLL3, ZDHHC8BP,
NACAD, CRIP2, DYNC1LI2, GRIA2, CTNND2, PAK5, NDRG4, DNAJC6, NNAT, MYT1, MAP1LC3A, DRC5, MAB21L1, BAALC, SGIP1, HOXC5, SULT4A1, FAM184A, APC2, MYT1L, KCNIP4, SRRM3, NWD2, CYFIP2, CLASP2,
HINT1, SNRPN, TCEAL5, KCNIP1, TLCD3B, KIAA0408, FEZ1, NCAM1, MTMR6, SYBU, MROH2B, PCBP3, TBX3, SSX3, CFAP20, CHODL, COX5A, PRR36, CTTNBP2, TBCB, ATP6V0B, AKAP6, VSTM2A, MACIR, NRXN1,
C2orf80, BSCL2, PLPP4, ST8SIA3, RPL21P6, TMEM121B, CILP2, SLC10A4, CDKN2D, SLC36A4, OR8B6P, CCDC184, SORCS3, DLX5, PNMA8B, HSBP1, XPR1, DUSP26, GABRB3, DNER, NGRN, CHRNB3, PTPRR, CLVS2, CHRNB4,
SH2D3C, SCN8A, UNC80, DNAH11, NRBP2, NDUFB2, GET1, KIF5A, MAPK10, LRRTM2, RAB3B, NUDT10, BRSK2, SEPTIN6, EEF1A1P25, TCEAL7, CNGB1, ETV1, MOAP1, ZNF233, QDPR, CH17-5A7.1, H3-3A, SYCE1L, HMX2
